Organism: Danio rerio
Source: Alliance of Genome Resources curated wild-type expression
Aspect: zebrafish anatomy
Further genes annotated only to more specific terms: 697

Genes expressed here (5):
- add1 (adducin 1 (alpha)): (Larval:Protruding-mouth, RNA in situ)
- alcamb (activated leukocyte cell adhesion molecule b): (Hatching:Long-pec, RNA in situ); (Larval:Protruding-mouth, RNA in situ); 1 more
- gsna (gelsolin a): (Hatching:Long-pec, RNA in situ); (Pharyngula:Prim-25, RNA in situ)
- mef2aa (myocyte enhancer factor 2aa): (Hatching:Long-pec, RNA in situ) PMID:20652955
- neurod1 (neuronal differentiation 1): (Pharyngula:Prim-25, RNA in situ); (Hatching:Long-pec, RNA in situ)

Structure: ganglion
Structures containing a collection of nerve cell bodies.
Identifier: ZFA:0000190
Synonyms: ganglia
Parent terms: is a portion of tissue; part of peripheral nervous system
Child terms with annotated genes: cranial ganglion (695); trunk ganglion (31)
